Encephalopathy-basal ganglia-calcification
Homo sapiens, Enrichr library Rare Diseases AutoRIF Gene Lists

Set type: genes associated with a disease
Resource: https://amp.pharm.mssm.edu/geneshot/

Genes (95):
CASR, BAD, SPARC, SLC20A1, IFNGR1, APOE, TINF2, NRG1, RNASEH2A, ENPP1, RUNX2, MARS1, SMS, GAN, TREM2, EIF4G1, GJA1, LMNA, RNASEH2C, GATA3, ZMPSTE24, NPAS3, AGA, BBS2, HP,
CHIA, REN, STAT3, THAP1, ABCC6, PRKN, SLC4A4, INS, APP, PTER, PTEN, PTH1R, CCS, PDGFB, BBS10, PDGFRA, XPR1, RALGAPA1, NT5E, VPS35, TYROBP, ISG15, FES, FAH, WDR45,
ANKRD11, ERCC8, PTH, BCHE, SNTG1, TNN, NUCLEOLIN, IFIH1, MAF, BMPR2, ADAR, GPI, SPP2, UBC, CGA, MT-ATP6, FARSA, CD4, TREX1, ENDOU, TRIO, AP1S2, SLC20A2, RAB39B, FOLR1,
SAMHD1, TOP1, HIRA, CALB1, OCLN, MIA2, PRRT2, SF3A1, TRPM6, RNASEH2B, NPS, MAL, CD34, HLA-B, TRH, PTH2R, PAFAH1B1, STAT1, PDGFRB, PANK2
